Organism: Homo sapiens
Source: Enrichr library DisGeNET
Set type: genes associated with a disease
Resource: https://www.disgenet.org

Genes (110):
NXN, HDAC4, ATRX, GMNN, ROR2, MBTPS2, LRP2, NALCN, NKX2-5, FZD2, SLC32A1, NOTCH3, WNT5A, ATP7A, SALL1, KIF7, IDUA, RAB23, HSPG2, DUOX2, SLC2A10, CHRNG, SLC5A5, INSR, TRIP11,
COL1A1, PLOD1, GUSB, TGDS, ANTXR1, DVL1, COL2A1, FGD1, SLC6A5, KCNJ8, TMEM70, CHD7, GPC6, HESX1, DGCR2, EZH2, PAX8, COL5A1, DGCR6, EFNB1, SMAD3, PTCH1, GPC3, GLRA1, TP63,
GLRB, DGCR8, CCBE1, TWIST2, NOTCH2, THRA, TSHR, SEMA3E, ARSB, NFIX, COL5A2, ESS2, BSCL2, TG, PLAGL1, IDS, TBX1, POU1F1, HYMAI, FBLN5, TSHB, ISL1, LHX4, ICR1, KCNH1,
ATP6V0A2, B3GLCT, AGA, AGPAT2, PROP1, SNIP1, ARID1B, LHX3, GPC4, SPECC1L, FBN1, IYD, BCL11B, FTO, THRB, ALDH18A1, MED12, NSDHL, LTBP4, TPO, DUOXA2, ADAMTS2, RIN2, SKI, SDS,
GNPTAB, GPHN, SLC25A24, DVL3, TRHR, CHST14, ELMO2, PORCN, ABCC9, SLC26A2

Gene set: Umbilical hernia
